Organism: Homo sapiens
Source: DrugCentral

Targets (9):
- GRIN1 (glutamate ionotropic receptor NMDA type subunit 1): pKi 7.82; ion channel
- GRIN2A (glutamate ionotropic receptor NMDA type subunit 2A): pKi 7.82; ion channel
- GRIN2B (glutamate ionotropic receptor NMDA type subunit 2B): pKi 7.82; ion channel
- GRIN2C (glutamate ionotropic receptor NMDA type subunit 2C): pKi 7.82; ion channel
- GRIN2D (glutamate ionotropic receptor NMDA type subunit 2D): pKi 7.82; ion channel
- GRIN3A (glutamate ionotropic receptor NMDA type subunit 3A): pKi 7.82; ion channel
- GRIN3B (glutamate ionotropic receptor NMDA type subunit 3B): pKi 7.82; ion channel
- PRCP (prolylcarboxypeptidase): pIC50 7.04; enzyme
- SIGMAR1 (sigma receptor chaperone 1): pKi 5.96; membrane receptor

Compound: phencyclidine
